# main axon

Organism: Gallus gallus
Source: Gene Ontology annotations
Aspect: cellular component
Evidence codes: IEA electronic annotation

The main axonal trunk, as opposed to the collaterals; i.e., excluding collaterals, terminal, spines, or dendrites.

Genes annotated directly (1):
- C9orf72 (C9orf72-SMCR8 complex subunit homolog): located in, IEA

Further genes annotated to more specific terms (25):
MYOC SLITRK1 LRRC7 SLC1A2 SPTAN1 ERMN NAV1 KCNAB2 MBP CNTNAP2 MGLL DLG2 SPTBN1 CNTN2 A0A8V0YVX2 KCNA1 KCNAB1 KCNQ3 KCNC1 CNTNAP1 MAP2 MAP1A ANK3 DAGLA DLG1

Identifier: GO:0044304
Synonyms: axon trunk
Parent terms: is a cellular anatomical structure; part of axon
Child terms with annotated genes: axolemma (4); node of Ranvier (4); internode region of axon (2); paranode region of axon (5); axon initial segment (10); varicosity (3); juxtaparanode region of axon (5)
